HSP90AB1
Homo sapiens, miEAA, miRTarBase mature

microRNAs (74):
- hsa-miR-4489
- hsa-miR-4648
- hsa-miR-6798-5p
- hsa-miR-4300
- hsa-miR-1909-3p
- hsa-miR-877-3p
- hsa-miR-6758-5p
- hsa-miR-1233-5p
- hsa-miR-626
- hsa-miR-185-3p
- hsa-miR-3619-5p
- hsa-miR-6876-3p
- hsa-miR-4530
- hsa-miR-3144-5p
- hsa-miR-6716-5p
- hsa-miR-17-3p
- hsa-miR-7111-5p
- hsa-miR-4652-5p
- hsa-miR-214-3p
- hsa-miR-335-5p
- hsa-miR-6832-5p
- hsa-miR-4801
- hsa-miR-4298
- hsa-miR-3675-5p
- hsa-miR-6893-3p
- hsa-miR-6090
- hsa-miR-1226-3p
- hsa-miR-6726-5p
- hsa-miR-194-3p
- hsa-miR-920
- hsa-miR-455-3p
- hsa-miR-634
- hsa-miR-370-3p
- hsa-miR-6510-5p
- hsa-miR-6827-5p
- hsa-miR-193b-3p
- hsa-miR-6743-5p
- hsa-miR-5698
- hsa-miR-296-3p
- hsa-miR-4731-3p
- hsa-miR-6870-5p
- hsa-miR-1302
- hsa-miR-761
- hsa-miR-92a-3p
- hsa-miR-485-5p
- hsa-miR-939-5p
- hsa-miR-15b-5p
- hsa-miR-3117-5p
- hsa-miR-484
- hsa-miR-6856-5p
- hsa-miR-6794-5p
- hsa-miR-5003-5p
- hsa-miR-6873-5p
- hsa-miR-1343-5p
- hsa-miR-4283
- hsa-miR-4688
- hsa-miR-6722-3p
- hsa-miR-320a-3p
- hsa-miR-6778-5p
- hsa-miR-4723-5p
- hsa-miR-4641
- hsa-miR-615-3p
- hsa-miR-501-5p
- hsa-miR-6499-3p
- hsa-miR-181d-5p
- hsa-miR-93-3p
- hsa-miR-505-5p
- hsa-miR-6810-5p
- hsa-miR-186-5p
- hsa-miR-6884-5p
- hsa-miR-3191-3p
- hsa-miR-1238-5p
- hsa-miR-4716-3p
- hsa-miR-5591-5p
